tRNA (m7G46) methyltransferase complex
Xenopus laevis, Gene Ontology annotations

A protein complex involved in the catalysis of the formation of the modified nucleotide 7-methylguanine (at position 46 in certain tRNAs, such as tRNA(phe) and tRNA(met). In yeast, it is a heterotetramer of two subunits, Trm8 (catalytic) and Trm82 (WD repeat).

Identifier: GO:0106143
Synonyms: Trm8-Trm82 complex; tRNA (m7G46) methyltransferase; tRNA m7G methylation complex
Parent terms: is a tRNA methyltransferase complex
Aspect: cellular component
Evidence codes: IEA electronic annotation; ISS sequence or structural similarity

Genes annotated directly (2):
- mettl1.L (methyltransferase 1, tRNA methylguanosine L homeolog): part of, ISS; IEA
- wdr4.S (WD repeat domain 4 S homeolog): part of, ISS
